chr20 9710454 9710529
Gallus gallus, miEAA, miRBase Cluster precursor

microRNAs (2):
- gga-mir-1388a
- gga-mir-1388b
